Organism: Homo sapiens
Source: Rat Genome Database disease ontology annotations
Evidence codes: IAGP association of genotype and phenotype; ISO sequence orthology

Genes annotated directly (20):
- COL4A1 (collagen type IV alpha 1 chain): IAGP from ClinVar PMID:25741868
- GRIN3A (glutamate ionotropic receptor NMDA type subunit 3A): treatment, ISO PMID:23251573
- IL7R (interleukin 7 receptor): ISO PMID:30676545
- FBN1 (fibrillin 1): IAGP from ClinVar PMID:10533071
- CUL4B (cullin 4B): IAGP from ClinVar PMID:17236139
- GNB2 (G protein subunit beta 2): IAGP from ClinVar PMID:25741868
- F5 (coagulation factor V): IAGP from ClinVar PMID:11950065; IAGP from ClinVar PMID:12816860; IAGP from ClinVar PMID:16199547; 1 more
- ALDH7A1 (aldehyde dehydrogenase 7 family member A1): IAGP from ClinVar PMID:25741868
- MT-ND4 (mitochondrially encoded NADH dehydrogenase 4): IAGP from ClinVar PMID:14581685
- TSLP (thymic stromal lymphopoietin): ISO PMID:30676545
- CBS (cystathionine beta-synthase): IAGP from ClinVar PMID:25741868
- NOTCH3 (notch receptor 3): IAGP from ClinVar PMID:22639698; IAGP from ClinVar PMID:32581362
- CRLF2 (cytokine receptor like factor 2): ISO PMID:30676545
- F2 (coagulation factor II, thrombin): IAGP from ClinVar PMID:14629473; IAGP from ClinVar PMID:20301327
- KIF11 (kinesin family member 11): IAGP from ClinVar PMID:22284827
- PPP2CA (protein phosphatase 2 catalytic subunit alpha): treatment, ISO PMID:23251573
- GRIN1 (glutamate ionotropic receptor NMDA type subunit 1): treatment, ISO PMID:23251573
- DNAH11 (dynein axonemal heavy chain 11): IAGP from ClinVar PMID:25741868
- TARDBP (TAR DNA binding protein): IAGP from ClinVar PMID:18309045
- LDLR (low density lipoprotein receptor): IAGP from ClinVar PMID:10407508; IAGP from ClinVar PMID:10657581; IAGP from ClinVar PMID:10790219; 14 more

Genes annotated directly: IAGP from ClinVar (4):
PRKCH, MT-CYB, UNC13A, MT-CO2

Disease: ischemic stroke
A stroke that is characterized by a blood clot in a blood vessel blocking blood flow to the brain.
Identifier: DOID:0051062
Parent terms: is a stroke
